Organism: Homo sapiens
Source: miEAA, miRWalk GO mature

microRNAs (22):
- hsa-let-7b-5p
- hsa-miR-1-3p
- hsa-miR-106b-3p
- hsa-miR-122-5p
- hsa-miR-140-5p
- hsa-miR-149-5p
- hsa-miR-18a-3p
- hsa-miR-197-3p
- hsa-miR-224-5p
- hsa-miR-23a-3p
- hsa-miR-26a-5p
- hsa-miR-26b-5p
- hsa-miR-320a-3p
- hsa-miR-324-3p
- hsa-miR-331-3p
- hsa-miR-34a-5p
- hsa-miR-484
- hsa-miR-505-3p
- hsa-miR-92a-3p
- hsa-miR-92b-3p
- hsa-miR-98-5p
- hsa-miR-99a-5p

microRNA set: GO0055003 cardiac myofibril assembly
